Gene list: lysophosphatidic acid
Species: Homo sapiens
Database: Harmonizome dataset CTD Gene-Chemical Interactions
Link: http://ctdbase.org/detail.go?type=chem&acc=C032881
Set type: chemical
Association: gene-chemical associations by manual literature curation
Measurement: association by literature curation

Genes (28):
AKT1, ALOX5, ALPL, BCAR1, CCN2, CXCR1, DGKA, EGFR, EIF4EBP1, ENPP2, HIF1A, HSPB1, IL6, KNG1, LPAR1, LPAR6, MAPK1, MAPK3, MTOR, MYLK, NPPA, PIP5K1A, PLD1, PTK2, PTK2B,
RHOA, RPS6KB1, VEGFA
